goiter
Homo sapiens, Harmonizome dataset GeneRIF Biological Term Annotations

Enlargement of the THYROID GLAND that may increase from about 20 grams to hundreds of grams in human adults. Goiter is observed in individuals with normal thyroid function (euthyroidism), thyroid deficiency ( HYPOTHYROIDISM), or hormone overproduction ( HYPERTHYROIDISM). Goiter may be congenital or acquired, sporadic or endemic ( GOITER, ENDEMIC). (Experimental Factor Ontology, EFO_0004283)

Set type: biological term
Association: gene-biological term associations from literature-supported statements describing functions of genes
Measurement: association by literature curation

Genes (22):
- CCL5 (C-C motif chemokine ligand 5)
- CYP1A1 (cytochrome P450 family 1 subfamily A member 1)
- DICER1 (dicer 1, ribonuclease III)
- DIO1 (iodothyronine deiodinase 1)
- DIO2 (iodothyronine deiodinase 2)
- EDN1 (endothelin 1)
- FAS (Fas cell surface death receptor)
- FGFR1 (fibroblast growth factor receptor 1)
- FLT1 (fms related receptor tyrosine kinase 1)
- FOXP3 (forkhead box P3)
- GPR39 (G protein-coupled receptor 39)
- HMGA1P2 (high mobility group AT-hook 1 pseudogene 2)
- IGF1 (insulin like growth factor 1)
- IL6 (interleukin 6)
- IYD (iodotyrosine deiodinase)
- LGALS3BP (galectin 3 binding protein)
- SLC5A5 (solute carrier family 5 member 5)
- TEK (TEK receptor tyrosine kinase)
- TG (thyroglobulin)
- TPO (thyroid peroxidase)
- TSHR (thyroid stimulating hormone receptor)
- VEGFA (vascular endothelial growth factor A)
